Organism: Homo sapiens
Source: Probes & Drugs

Targets (5):
- MEN1 (menin 1): biochemical pActivity 4.4
- MAPK1 (mitogen-activated protein kinase 1): biochemical pActivity 4.9
- USP2 (ubiquitin specific peptidase 2): biochemical pActivity 5.3
- KMT2A (lysine methyltransferase 2A): biochemical pActivity 4.4
- FTL (ferritin light chain): biochemical pActivity 4.3

Compound: PD228900
